Therapeutic Target Database, clinical trial target

Drugs by highest clinical status
Phase 1/2: PC14586

Gene: TP53
Target: P53 Y220C mutant (TP53 Y220C)
